Organism: Mus musculus
Source: Mouse Genome Informatics, Mammalian Phenotype annotations of single-gene genotypes

Genes whose perturbation gives this phenotype (1):
- Il11 (interleukin 11): Il11<tm1Moto>/Il11<tm1Moto> PMID:36424386

Phenotype: abnormal ossification involved in bone remodeling
any anomaly in the formation or growth of bone or of a bony substance, or the conversion of fibrous tissue or of cartilage into bone, involved in response to injury or other physical, physiological or environmental stress stimuli
Identifier: MP:0011720
Parent terms: is a abnormal bone remodeling; is a abnormal bone ossification
